microRNA set: BRMS1L
Species: Homo sapiens
Database: miEAA, miRTarBase mature

microRNAs (94):
- hsa-let-7f-2-3p
- hsa-miR-106b-5p
- hsa-miR-1185-1-3p
- hsa-miR-1185-2-3p
- hsa-miR-1226-3p
- hsa-miR-1228-3p
- hsa-miR-1277-5p
- hsa-miR-1281
- hsa-miR-1304-3p
- hsa-miR-140-3p
- hsa-miR-142-3p
- hsa-miR-17-5p
- hsa-miR-181a-5p
- hsa-miR-190a-3p
- hsa-miR-1915-3p
- hsa-miR-196a-5p
- hsa-miR-1976
- hsa-miR-20a-5p
- hsa-miR-20b-5p
- hsa-miR-215-3p
- hsa-miR-24-3p
- hsa-miR-3163
- hsa-miR-32-5p
- hsa-miR-329-3p
- hsa-miR-362-3p
- hsa-miR-3649
- hsa-miR-3662
- hsa-miR-3664-5p
- hsa-miR-377-5p
- hsa-miR-383-3p
- hsa-miR-3934-5p
- hsa-miR-3941
- hsa-miR-4258
- hsa-miR-4279
- hsa-miR-4284
- hsa-miR-431-5p
- hsa-miR-4311
- hsa-miR-4463
- hsa-miR-4485-5p
- hsa-miR-4494
- hsa-miR-4524a-3p
- hsa-miR-4537
- hsa-miR-455-3p
- hsa-miR-4635
- hsa-miR-4639-3p
- hsa-miR-4640-5p
- hsa-miR-4676-5p
- hsa-miR-4695-3p
- hsa-miR-4707-3p
- hsa-miR-4711-3p
- hsa-miR-4722-3p
- hsa-miR-4726-3p
- hsa-miR-4726-5p
- hsa-miR-4733-3p
- hsa-miR-4740-3p
- hsa-miR-4772-3p
- hsa-miR-4789-3p
- hsa-miR-4789-5p
- hsa-miR-4797-5p
- hsa-miR-488-3p
- hsa-miR-498-5p
- hsa-miR-5007-5p
- hsa-miR-5011-5p
- hsa-miR-519d-3p
- hsa-miR-575
- hsa-miR-603
- hsa-miR-6086
- hsa-miR-6133
- hsa-miR-6499-3p
- hsa-miR-6508-3p
- hsa-miR-6516-5p
- hsa-miR-665
- hsa-miR-6724-5p
- hsa-miR-6727-3p
- hsa-miR-6736-3p
- hsa-miR-6747-3p
- hsa-miR-6764-5p
- hsa-miR-6773-3p
- hsa-miR-6773-5p
- hsa-miR-6778-3p
- hsa-miR-6787-3p
- hsa-miR-6789-3p
- hsa-miR-6794-3p
- hsa-miR-6814-5p
- hsa-miR-6840-3p
- hsa-miR-6856-3p
- hsa-miR-6879-3p
- hsa-miR-6890-3p
- hsa-miR-765
- hsa-miR-7977
- hsa-miR-8485
- hsa-miR-92a-3p
- hsa-miR-92b-3p
- hsa-miR-93-5p
